Gene set: sensory perception of pain (GO:0019233)
Species: Drosophila melanogaster
Database: FlyEnrichr library GO Biological Process GeneRIF
Set type: genes linked to the term through PubMed papers that mention both

Genes (13):
dpp, Dronc, egr, Mad, pain, Piezo, ppk, ppk26, seq, spir, subdued, trio, TrpA1
